Organism: Escherichia coli K-12
Source: Gene Ontology annotations
Aspect: molecular function
Evidence codes: IBA biological aspect of ancestor; IDA direct assay; IEA electronic annotation

Genes annotated directly (1):
- glnE: enables, IDA PMID:4920894; IEA; IBA

GO term: [glutamate-ammonia-ligase] adenylyltransferase activity
Catalysis of the reaction: ATP + [L-glutamate:ammonia ligase (ADP-forming)] = diphosphate + adenylyl-[L-glutamate:ammonia ligase (ADP-forming)].
Identifier: GO:0008882
Synonyms: ATP:[glutamate-ammonia-ligase] adenylyltransferase activity; glutamate-ammonia-ligase adenylyltransferase activity
Parent terms: is a adenylyltransferase activity
